Organism: Saccharomyces cerevisiae S288C
Source: Saccharomyces Genome Database phenotype annotations

Genes whose perturbation gives this phenotype (1):
- MAD3 (Mad3p): null, classical genetics, alpha-factor block release, synchronized cells treated with nocodazole after SPB separation display a 323 minute decrease in the PMID:37018287

Phenotype: cell cycle passage through the metaphase-anaphase transition: premature (nocodazole)
Parent terms: is a cell cycle passage through the metaphase-anaphase transition: premature
